Organism: Mus musculus
Source: miEAA, miRBase Seed family mature

microRNAs (1):
- mmu-miR-6932-5p

microRNA set: UGUAGGU
